# mecamylamine

Organism: Homo sapiens
Source: Probes & Drugs

Targets (9):
- CHRNA1 (cholinergic receptor nicotinic alpha 1 subunit): biochemical pActivity 6.52
- CHRNA3 (cholinergic receptor nicotinic alpha 3 subunit): biochemical pActivity 7.3
- CHRNA4 (cholinergic receptor nicotinic alpha 4 subunit): biochemical pActivity 6.3
- CHRNA7 (cholinergic receptor nicotinic alpha 7 subunit): biochemical pActivity 5.66
- CHRNB1 (cholinergic receptor nicotinic beta 1 subunit): biochemical pActivity 6.52
- CHRNB2 (cholinergic receptor nicotinic beta 2 subunit): biochemical pActivity 6.3
- CHRNB4 (cholinergic receptor nicotinic beta 4 subunit): biochemical pActivity 7.3
- CHRND (cholinergic receptor nicotinic delta subunit): biochemical pActivity 6.52
- CHRNG (cholinergic receptor nicotinic gamma subunit): biochemical pActivity 6.52
